# PMC3041769-pone.0016596.s003.xls-table S3 - SUDHL4 REC1 Up Or dn-Symbol

Organism: Homo sapiens
Source: Enrichr library Rummagene signatures
Set type: gene sets mined from supplementary tables of open-access papers
Resource: https://rummagene.com/

Labelled up (62):
ABI3, ALOX5, APBB1IP, ATP2A3, BCL2A1, BLK, CD79B, CDKN2C, CTR9, DAAM1, DAPP1, DDB2, DEPDC1, DHTKD1, DUSP5, ETS1, EXOSC4, FAABTP, FCGR2A, FCGR2B, FCGR2C, FCRLA, GLRX, GPR137B, HMMR,
INSIG1, IRF2BP2, ITGB7, KCNMB4, KLHL14, MAP3K7CL, NCF1, NCF1B, NCF1C, NDFIP2, NLRC3, NREP, P2RX5, PTGER4, PTPN18, QRSL1, RABGAP1L, RIPOR2, RNF144B, RNMT, RPS6KA5, RTN4IP1, SERPINA9, SGK1, SLA,
SLC39A8, SNX8, SRGN, SSBP3, TMC8, TNFAIP3, TRIB1, TXNIP, UPP1, VASP, VPREB3, ZFP36L1

Study: PMC3041769
